Gene list: Phospholipase Inhibitor Activity (GO:0004859)
Species: Homo sapiens
Database: Enrichr library GO Molecular Function 2026
Set type: genes annotated to a Gene Ontology molecular function
Resource: http://www.geneontology.org/

Genes (11):
- ANGPTL3 (angiopoietin like 3)
- ANXA1 (annexin A1)
- ANXA2 (annexin A2)
- ANXA4 (annexin A4)
- ANXA5 (annexin A5)
- ANXA8 (annexin A8)
- APOC1 (apolipoprotein C1)
- PDC (phosducin)
- PLA2R1 (phospholipase A2 receptor 1)
- SNCA (synuclein alpha)
- SNCB (synuclein beta)
